Organism: Caenorhabditis elegans
Source: Gene Ontology annotations
Aspect: biological process
Evidence codes: IMP mutant phenotype

Genes annotated directly (2):
- npp-13 (Nuclear pore protein): involved in, IMP (happens during embryo development) PMID:12937276
- npp-3 (Nuclear Pore complex Protein): involved in, IMP (happens during embryo development) PMID:12937276

GO term: regulation of mitotic chromosome condensation
Any process that modulates the frequency, rate or extent of mitotic chromosome condensation.
Identifier: GO:1903379
Parent terms: is a regulation of cell cycle process; is a regulation of chromosome condensation
Regulates: regulates mitotic chromosome condensation
